forebrain (part 3 of 3)
Mus musculus, Alliance of Genome Resources curated wild-type expression

Identifier: EMAPA:16895
Parent terms: part of brain
Child terms with annotated genes: diencephalon (6016); telencephalon (8752); forebrain marginal layer (4); forebrain ventricular layer (3219); forebrain vascular element (42); interventricular foramen (4); forebrain roof plate (162)
Aspect: anatomical structure
Further genes annotated only to more specific terms: 8096

Genes expressed here, continued:
- Mif: (TS17, RNA in situ) PMID:10473131; (TS19, RNA in situ) PMID:10473131; 1 more
- Abca2: (TS21, RT-PCR) PMID:22860215
- Dag1: (TS27, western) PMID:23940011; (TS19, immunohistochemistry) PMID:17676646; 3 more
- Cnr1: (TS24, immunohistochemistry) PMID:25030704; (TS28, RNA in situ) PMID:24469251
- Nos1: (TS19, immunohistochemistry) PMID:28974418; (TS25, immunohistochemistry) PMID:22262671; 3 more
- Cacnb4: (TS25, RT-PCR) PMID:24453333
- Isl1: (TS17, knock-in reporter) PMID:23906961; (TS19, knock-in reporter) PMID:23906961; 1 more
- Sbno1: (TS19, RNA in situ) PMID:17045962
- Virma: (TS21, RT-PCR) PMID:40577453; (TS21, western) PMID:40577453; 6 more
- Lncbar: (TS24, RNA in situ) PMID:35020876
- Tango2: (TS23, RNA in situ) PMID:8268909; (TS17, RT-PCR) PMID:14614146; 1 more
- Calr: (TS26, western) PMID:20015956
- Sod1: (TS17, RNA in situ) PMID:17786570; (TS19, RNA in situ) PMID:17786570
- Eya4: (TS17, RNA in situ) PMID:19606496; (TS19, RNA in situ) PMID:19606496
- Fli1: (TS22, RNA in situ) PMID:12466854
- Fos: (TS25, RT-PCR) PMID:36497119
- Anks1b: (TS28, western) PMID:31388001
- Hes1: (TS20, RT-PCR) PMID:18499474
- Jun: (TS25, RT-PCR) PMID:36497119; (TS17, immunohistochemistry) PMID:10230788
- Sp8 (trans-acting transcription factor 8): (TS24, immunohistochemistry) PMID:28449024
- Pkn1: (TS19, knock-in reporter) PMID:28875501
- Mterf4: (TS23, RNA in situ) PMID:22214595; (TS19, RNA in situ) PMID:22214595; 1 more
- Calhm2: (TS28, RT-PCR) PMID:28734079
- Rnf10: (TS20, knock-in reporter) PMID:24194600
- Tubb3: (TS17, immunohistochemistry) PMID:36069933; (TS17, immunohistochemistry) PMID:24553946; 18 more
- Cpa6: (TS22, RNA in situ) PMID:15950771
- Lrig2: (TS17, RNA in situ) PMID:18848646
- Eomes: (TS21, knock-in reporter) PMID:10716450; (TS22, RNA in situ) PMID:38411929; 12 more
- Cdh4 (cadherin 4): (TS20, RNA in situ) PMID:9367432; (TS27, RNA in situ) PMID:15905963; 3 more
- Mycl: (TS20, RNA in situ) PMID:8657155
- Hs6st1: (TS20, RT-PCR) PMID:12460940; (TS22, RT-PCR) PMID:12460940
- Dlx5: (TS19, RNA in situ) PMID:22914741; (TS26, RNA in situ) PMID:22821687; 1 more
- Nnat: (TS28, RNA in situ) PMID:15226823
- Gad1: (TS26, northern) PMID:12588844; (TS21, knock-in reporter) PMID:22103416; 2 more
- Col4a1: (TS21, immunohistochemistry) PMID:11827796
- Mapk6: (TS22, RNA in situ) PMID:16973613; (TS24, RNA in situ) PMID:16973613; 1 more
- Ndrg2: (TS20, RNA in situ) PMID:22819676
- Dcx: (TS20, RNA in situ) PMID:38411929; (TS26, RNA in situ) PMID:38411929; 2 more
- Thsd1: (TS28, immunohistochemistry) PMID:16455951
- Atf4: (TS22, RT-PCR) PMID:39747033
- Sox2: (TS22, immunohistochemistry) PMID:36917980; (TS20, RT-PCR) PMID:35390758
- Rtl1: (TS24, RT-PCR) PMID:33484574; (TS28, RT-PCR) PMID:33484574; 5 more
- Cbln1: (TS28, northern) PMID:10964938
- Rpl17: (TS21, western) PMID:40577453
- Pgf: (TS20, RT-PCR) PMID:26646502; (TS26, RT-PCR) PMID:26646502; 2 more
- Zeb1: (TS21, immunohistochemistry) PMID:24627491
- Ift57: (TS17, RNA in situ) PMID:17027958
- Dact2: (TS22, RNA in situ) PMID:16881060
- Tac1: (TS23, RT-PCR) PMID:29659809; (TS28, RNA in situ) PMID:15226823
- Dgcr2: (TS17, RT-PCR) PMID:14614146; (TS28, RT-PCR) PMID:14614146
- Rtn4: (TS21, RT-PCR) PMID:22860215; (TS26, immunohistochemistry) PMID:22860215
- Fgr: (TS17, immunohistochemistry); (TS19, immunohistochemistry); 1 more
- Yes1: (TS20, immunohistochemistry)
- Ncam1: (TS22, RNA in situ) PMID:7958458; (TS22, immunohistochemistry) PMID:9593910; 5 more
- Dync1i1: (TS21, RNA in situ) PMID:10049579
- Gabra1: (TS19, western) PMID:26443267; (TS26, western) PMID:12588844
- Zfp503: (TS17, RNA in situ) PMID:18351672
- Atp6v0c: (TS23, RNA in situ) PMID:21267068
- Inka2: (TS24, RNA in situ) PMID:26292052
- Draxin (dorsal inhibitory axon guidance protein): (TS17, knock-in reporter) PMID:27649978
- Hmgb1: (TS24, immunohistochemistry) PMID:19679874
- Igf2r: (TS21, RT-PCR) PMID:27224923
- Itgam: (TS28, immunohistochemistry) PMID:11329183; (TS24, immunohistochemistry) PMID:11329183
- Eml4: (TS18, RNA in situ) PMID:17196341
- Hdac3: (TS19, RNA in situ) PMID:20979029
- Dlg1: (TS22, knock-in reporter) PMID:11238884; (TS20, knock-in reporter) PMID:11238884
- Mtdh (metadherin): (TS17, immunohistochemistry) PMID:20736086
- Cacna1d (calcium channel, voltage-dependent, L type, alpha 1D subunit): (TS28, RT-PCR) PMID:35606145
- Lrfn1: (TS17, RNA in situ) PMID:18848646
- Il17rd: (TS20, RNA in situ) PMID:11960706; (TS20, immunohistochemistry) PMID:23643382
- Rest (RE1-silencing transcription factor): (TS21, RNA in situ) PMID:7697725; (TS25, RT-PCR) PMID:36497119
- Chrd: (TS23, RNA in situ) PMID:10767089; (TS21, RNA in situ) PMID:10767089; 2 more
- Sema6a: (TS23, RNA in situ) PMID:9204478
- Spry2: (TS20, RNA in situ) PMID:11960706; (TS17, RNA in situ) PMID:10498682
- Chd8: (TS26, RT-PCR) PMID:30574290; (TS24, RT-PCR) PMID:30574290; 7 more
- Palmd: (TS27, RT-PCR) PMID:15969763
- G2e3: (TS20, knock-in reporter) PMID:18511420; (TS17, knock-in reporter) PMID:18511420; 1 more
- B830012L14Rik: (TS21, RNA in situ) PMID:21706278; (TS23, RNA in situ) PMID:21706278
- Zbtb45: (TS20, RNA in situ) PMID:21131782; (TS22, RNA in situ) PMID:21131782
- Hspa5 (heat shock protein family A (Hsp70) member 5): (TS20, RT-PCR) PMID:17890727; (TS26, RT-PCR) PMID:38981622; 1 more
- S1pr2: (TS17, RNA in situ) PMID:18924241
- Chd5: (TS21, immunohistochemistry) PMID:24120991
- Kcnh3: (TS21, RNA in situ) PMID:27224923
- Ube2e1: (TS20, RNA in situ) PMID:22783725
- Inpp5e: (TS21, immunohistochemistry) PMID:34093381; (TS19, immunohistochemistry) PMID:34093381; 2 more
- Septin8: (TS21, RNA in situ) PMID:15890332
- Jag2: (TS22, immunohistochemistry) PMID:9315665
- Lrrc14 (leucine rich repeat containing 14): (TS23, RNA in situ) PMID:19720120; (TS18, RNA in situ) PMID:19720120; 1 more
- Lmf1: (TS21, RT-PCR) PMID:25302068
- Ndufv3: (TS22, RNA in situ) PMID:12466854
- Tle5: (TS21, RNA in situ) PMID:16002402
- Prdm12: (TS17, RNA in situ) PMID:19050759
- Shroom3: (TS17, knock-in reporter) PMID:10589677; (TS22, knock-in reporter) PMID:10589677; 1 more
- Egr4: (TS25, RT-PCR) PMID:36497119
- Fndc4: (TS17, RNA in situ) PMID:12384288; (TS19, RNA in situ) PMID:12384288
- Cdh2: (TS22, RNA in situ) PMID:9367432
- Cacna1a: (TS28, northern) PMID:9060410; (TS23, RT-PCR) PMID:29659809
- Hira: (TS28, RT-PCR) PMID:14614146; (TS17, immunohistochemistry) PMID:14614146; 1 more
- Atrx: (TS19, RNA in situ) PMID:21672208; (TS21, RNA in situ) PMID:21672208; 1 more
- Bax (BCL2-associated X protein): (TS21, RT-PCR) PMID:40577453; (TS21, western) PMID:40577453
- Satb2: (TS25, RNA in situ) PMID:22623674; (TS25, immunohistochemistry) PMID:40577453
- Mir369: (TS23, RT-PCR) PMID:24614228; (TS25, RT-PCR) PMID:24614228; 2 more
- Hs6st2: (TS22, RT-PCR) PMID:12460940; (TS20, RT-PCR) PMID:12460940
- Syt1: (TS28, RNA in situ) PMID:15226823; (TS28, western) PMID:15862624
- Pip5k1a: (TS28, RNA in situ) PMID:15018809
- Dmbx1: (TS19, RNA in situ) PMID:11914943; (TS17, RNA in situ) PMID:11914943; 4 more
- Efnb2: (TS18, RNA in situ) PMID:7651410; (TS17, RNA in situ) PMID:7651410
- Foxp2: (TS20, RT-PCR) PMID:26138486
- Dlg4: (TS19, western) PMID:26443267
- Ccnd1: (TS20, RT-PCR) PMID:26138486
- Prag1 (PEAK1 related kinase activating pseudokinase 1): (TS20, RNA in situ) PMID:25038227
- Ndn: (TS22, western) PMID:20220004
- Vax1: (TS19, RNA in situ) PMID:10421837; (TS17, RNA in situ) PMID:9636075; 2 more
- Rrm1 (ribonucleotide reductase M1): (TS21, RNA in situ) PMID:15890332
- Drd2: (TS17, RNA in situ) PMID:8601467
- Abcg1 (ATP binding cassette subfamily G member 1): (TS19, RNA in situ) PMID:15319426
- Cxadr: (TS26, RNA in situ) PMID:16841169; (TS22, RNA in situ) PMID:12466854
- Mir103-1: (TS17, RNA in situ) PMID:20558326; (TS20, RNA in situ) PMID:20558326
- Mab21l1: (TS20, RNA in situ) PMID:10349626; (TS20, RT-PCR) PMID:26138486; 1 more
- Col2a1: (TS20, RNA in situ) PMID:1879363
- Add2: (TS23, RNA in situ) PMID:21267068
- Gpc4: (TS17, immunohistochemistry) PMID:12761845
- Plxdc2: (TS19, knock-in reporter) PMID:17280871; (TS23, knock-in reporter) PMID:17280871
- Pigx: (TS19, RNA in situ) PMID:31232685
- Zfp462: (TS17, RNA in situ) PMID:17353115
- Trpv2: (TS23, RNA in situ) PMID:21267068
- Nrxn1: (TS20, RNA in situ) PMID:7722633; (TS23, RNA in situ) PMID:21267068
- Nr2f2: (TS22, RNA in situ) PMID:7947324; (TS22, RNA in situ) PMID:8183930
- Pcdhb3: (TS23, RNA in situ) PMID:21267068
- Igfbp7: (TS21, RT-PCR) PMID:27224923
- Dlx2: (TS22, immunohistochemistry) PMID:7965042; (TS17, immunohistochemistry) PMID:7965042; 14 more
- Trip6: (TS24, RT-PCR) PMID:25044744; (TS28, RT-PCR) PMID:25044744; 1 more
- Bmp6: (TS17, RNA in situ) PMID:15975937
- Dmrta1: (TS20, RT-PCR) PMID:26138486
- Thy1: (TS28, RNA in situ) PMID:15226823
- App: (TS22, RNA in situ) PMID:12466854
- Pdpr: (TS22, RT-PCR) PMID:39747033
- Trp73: (TS20, immunohistochemistry) PMID:22421355; (TS21, RT-PCR) PMID:27224923
- Ankrd11: (TS21, immunohistochemistry) PMID:33996804
- Igf2bp2: (TS21, RT-PCR) PMID:27224923
- Ppargc1a: (TS28, western) PMID:31266022; (TS23, western) PMID:31266022; 3 more
- Mthfd2l: (TS17, RNA in situ) PMID:24733394; (TS20, RNA in situ) PMID:24733394; 1 more
- Cep164: (TS17, knock-in reporter) PMID:31990917
- Dtna: (TS20, western) PMID:39760982
- Celsr2: (TS28, RNA in situ) PMID:11850187
- Slk: (TS20, knock-in reporter) PMID:24868594
- Synj1: (TS22, RNA in situ) PMID:12466854
- Map3k4: (TS25, western) PMID:17145501
- Tspyl2: (TS24, immunohistochemistry) PMID:12619135
- Igf2: (TS21, RT-PCR) PMID:27224923
- Ufd1: (TS17, immunohistochemistry) PMID:14614146; (TS17, RT-PCR) PMID:14614146; 1 more
- Fgfr3: (TS20, RT-PCR) PMID:12460940; (TS20, RNA in situ) PMID:8432397; 1 more
- Kcnh6: (TS28, RNase protection) PMID:14643686; (TS21, RNA in situ) PMID:14643686
- Son: (TS28, northern) PMID:9185665; (TS22, RNA in situ) PMID:12466854
- Lgi3 (leucine-rich repeat LGI family, member 3): (TS21, RT-PCR) PMID:16545924
- Utp15: (TS21, RT-PCR) PMID:40577453
- Rspo1: (TS23, RNA in situ) PMID:17035101; (TS27, northern) PMID:14732490; 8 more
- Slit2: (TS22, knock-in reporter) PMID:22912413
- Ptprz1: (TS25, RNA in situ) PMID:15890332; (TS20, knock-in reporter) PMID:9655611
- Fgf18: (TS22, RNA in situ) PMID:16123981
- Osr1: (TS17, RNA in situ) PMID:10473132
- Fbxl16: (TS19, RNA in situ) PMID:17603280; (TS20, RNA in situ) PMID:17603280
- Mllt11: (TS17, RNA in situ) PMID:24839873; (TS19, RNA in situ) PMID:24839873
- Lnx1: (TS23, RNA in situ) PMID:11922143; (TS22, RNA in situ) PMID:11922143
- Fstl1: (TS17, RNA in situ) PMID:19595790; (TS24, RNA in situ) PMID:19595790; 1 more
- Acss2: (TS17, RNA in situ) PMID:12049778; (TS19, RNA in situ) PMID:12049778
- Dact1: (TS28, knock-in reporter) PMID:24681206
- Lingo1: (TS17, RNA in situ) PMID:18848646
- Col15a1 (collagen, type XV, alpha 1): (TS21, immunohistochemistry) PMID:11827796
- Shc4: (TS17, RNA in situ) PMID:22948967
- Usp9x: (TS20, western) PMID:28341829
- Rac1: (TS23, western) PMID:27713499; (TS27, western) PMID:27713499
- Med1: (TS21, RNA in situ) PMID:12270043; (TS21, RNA in situ) PMID:9325263
- Adcyap1: (TS28, northern) PMID:9689127
- Islr2: (TS17, RNA in situ) PMID:18848646
- Tshz3: (TS19, RNA in situ) PMID:39420202; (TS20, RNA in situ) PMID:39420202; 2 more
- H13: (TS20, RNA in situ) PMID:24063864; (TS23, RNA in situ) PMID:24063864
- Rbfox3: (TS22, immunohistochemistry) PMID:36917980
- Mc1r: (TS25, RNA in situ) PMID:29316344
- Pak1ip1: (TS21, RNA in situ) PMID:23935987
- Wnt3a: (TS17, RNA in situ) PMID:35831952; (TS17, RNA in situ) PMID:10677508; 6 more
- Cnbp: (TS17, RNA in situ) PMID:17335846
- Lhx2: (TS23, RNA in situ) PMID:21267068; (TS21, RNA in situ) PMID:12351192; 5 more
- Tor1b: (TS26, western) PMID:20015956
- Cers4: (TS23, RNA in situ) PMID:21267068
- Nrxn2: (TS20, RNA in situ) PMID:7722633
- Tacc3: (TS26, RNA in situ) PMID:11847113
- Gm16434: (TS23, RNA in situ) PMID:21267068
- Cspg4 (chondroitin sulfate proteoglycan 4): (TS26, immunohistochemistry) PMID:16682644; (TS23, immunohistochemistry) PMID:11329183; 5 more
- Pou3f2: (TS17, RNA in situ) PMID:8543156
- Ptbp2: (TS19, RNA in situ) PMID:11231079; (TS27, RNA in situ) PMID:11231079; 1 more
- Wnt5a: (TS23, RT-PCR) PMID:29659809; (TS19, RNA in situ) PMID:18364260
- Nsun4: (TS17, RNA in situ) PMID:23816522
- Fbxo21: (TS23, RNA in situ) PMID:21267068
- Anln: (TS17, RNA in situ) PMID:14720510
- Tmem132a (transmembrane protein 132A): (TS17, RNA in situ) PMID:35690356
- Pcp4 (Purkinje cell protein 4): (TS22, RNA in situ) PMID:12466854; (TS27, RNA in situ) PMID:12609609
- Cadps2: (TS24, immunohistochemistry) PMID:16506193
- Prph: (TS22, RNA in situ) PMID:7958458; (TS22, immunohistochemistry) PMID:7958458; 2 more
- Tyro3: (TS28, RNase protection) PMID:7857657
- Rrp15: (TS21, RT-PCR) PMID:40577453
- Podxl: (TS26, RNA in situ) PMID:15661640; (TS22, RNA in situ) PMID:15661640; 2 more
- E4f1: (TS22, RT-PCR) PMID:39747033
- Rbfox2: (TS28, northern) PMID:9185665
- Kirrel3: (TS24, RNA in situ) PMID:16874800
- Rorb: (TS25, RNA in situ) PMID:22623674
- Sox4: (TS17, RNA in situ) PMID:10925158
- Ebf3 (early B cell factor 3): (TS20, RNA in situ) PMID:9389446; (TS21, RNA in situ) PMID:9389446
- Sinhcaf: (TS25, RNA in situ) PMID:15890332; (TS21, RNA in situ) PMID:15890332
- Pip4k2a: (TS28, RNA in situ) PMID:15018809
- Impa1: (TS17, RNA in situ) PMID:23205734
- Scaf4: (TS22, RNA in situ) PMID:12466854
- Rwdd2b: (TS22, RNA in situ) PMID:12466854
- Cadm1: (TS28, western) PMID:15862624; (TS19, RNA in situ) PMID:11711859
- Cryzl1 (crystallin zeta like 1): (TS22, RNA in situ) PMID:12466854
- Mir9-2 (microRNA 9-2): (TS17, RNA in situ) PMID:16369549; (TS27, northern) PMID:15845075; 1 more
- Qpct: (TS19, RNA in situ) PMID:26447138; (TS23, RNA in situ) PMID:26447138
- Rax: (TS17, RNA in situ) PMID:9177348
- Bmp7 (bone morphogenetic protein 7): (TS17, RNA in situ) PMID:15975937
- Pclaf: (TS19, RNA in situ) PMID:16815099
- Tnk2: (TS26, RNA in situ) PMID:16750431; (TS24, RNA in situ) PMID:16750431; 1 more
- Fxn: (TS24, RNA in situ) PMID:9331900
- Grik5: (TS23, RNA in situ) PMID:21267068
- Vps39: (TS20, knock-in reporter) PMID:24194600
- Atp8a2: (TS25, RNA in situ) PMID:11015572
- Meg3: (TS28, RNA in situ) PMID:16356785; (TS27, RNA in situ) PMID:16356785; 1 more
- Klf6: (TS27, RNA in situ) PMID:11472850; (TS24, RNA in situ) PMID:11472850
- Prdm8: (TS24, RNA in situ) PMID:19050759; (TS19, RNA in situ) PMID:19050759
- Hes6 (hairy and enhancer of split 6): (TS19, RNA in situ) PMID:11044617; (TS17, RNA in situ) PMID:11044617
- Maco1 (macoilin 1): (TS26, RT-PCR) PMID:15255972; (TS27, RT-PCR) PMID:15255972; 2 more
- Mcm4: (TS21, RNA in situ) PMID:15890332
- Mid1 (midline 1): (TS17, RNA in situ) PMID:26788540; (TS26, RT-PCR) PMID:38981622
- Cdc45: (TS17, RT-PCR) PMID:14614146; (TS28, RT-PCR) PMID:14614146
- Blk: (TS19, immunohistochemistry); (TS17, immunohistochemistry)
- Ddah1: (TS17, RNA in situ) PMID:19757398
- Rai14: (TS20, RNA in situ) PMID:11042181
- Dlx1: (TS20, RNA in situ) PMID:8951061; (TS20, RNA in situ) PMID:1676488; 5 more
- Kcnc2: (TS28, western) PMID:21912965
- Ntn1: (TS20, RNA in situ) PMID:8978605; (TS22, RNA in situ) PMID:8978605
- Arid1a: (TS17, RNA in situ) PMID:21647563
- Nsg1: (TS21, RNA in situ) PMID:15890332
- Smad3: (TS21, RT-PCR) PMID:27224923
- Trappc10: (TS22, RNA in situ) PMID:12466854
- Nap1l5: (TS23, RNA in situ) PMID:21267068
- Mir153: (TS22, RNA in situ) PMID:26212661
- Hes5: (TS18, RNA in situ) PMID:28675662; (TS17, RNA in situ) PMID:34698766; 1 more
- Mir107: (TS17, RNA in situ) PMID:20558326; (TS20, RNA in situ) PMID:20558326
- Igdcc4: (TS23, RNA in situ) PMID:10708514
- Trmt2a: (TS17, RT-PCR) PMID:14614146; (TS17, RNA in situ) PMID:14614146; 1 more
- Fgfr2: (TS20, RNA in situ) PMID:1667382; (TS22, RNA in situ) PMID:1667382; 3 more
- Kcne2: (TS22, RNA in situ) PMID:12466854
- Wtap: (TS21, RT-PCR) PMID:40577453; (TS21, western) PMID:40577453
- Grin1: (TS26, western) PMID:12588844
- Tgfbr1 (transforming growth factor, beta receptor I): (TS21, RT-PCR) PMID:27224923
- Crb1: (TS17, RNA in situ) PMID:11744384
- Rnf2: (TS21, RNA in situ) PMID:16786585
- Adap2: (TS17, RNA in situ) PMID:24711647
- Foxo1: (TS21, RT-PCR) PMID:27224923
- Mir29b-2: (TS28, northern) PMID:15845075; (TS27, northern) PMID:15845075
- Gpx2: (TS20, RNA in situ) PMID:21323725; (TS19, RNA in situ) PMID:21323725
- Rapgef5 (Rap guanine nucleotide exchange factor (GEF) 5): (TS17, RNA in situ) PMID:31163262
- Mir370: (TS23, RNA in situ) PMID:23399934
- Fbxo38: (TS17, RNA in situ) PMID:14729953
- Cdh8: (TS21, RT-PCR) PMID:22860215; (TS26, immunohistochemistry) PMID:22860215
- Psd3: (TS26, RNA in situ) PMID:16707115; (TS27, RNA in situ) PMID:16707115
- Ankk1: (TS22, immunohistochemistry) PMID:19853839
- Kit: (TS20, RNA in situ) PMID:1280558
- Sema5a: (TS28, northern) PMID:10318831; (TS27, western) PMID:10318831; 1 more
- Atf5: (TS22, RT-PCR) PMID:39747033
- Zic2: (TS17, immunohistochemistry) PMID:12799086; (TS17, RNA in situ) PMID:15736266; 1 more
- Pdgfrb: (TS28, western) PMID:1324805; (TS22, western) PMID:8011581; 7 more
- Wnt8b: (TS20, RNA in situ) PMID:19036983
- Dach1: (TS20, RNA in situ) PMID:10502109; (TS20, RNA in situ) PMID:9651501
- Ptp4a1: (TS23, RNA in situ) PMID:21267068
- Bhlhe22 (basic helix-loop-helix family, member e22): (TS17, RNA in situ) PMID:14643684
- Lamc1: (TS26, RT-PCR) PMID:23472759; (TS24, RT-PCR) PMID:23472759; 3 more
- Smad2: (TS21, RNA in situ) PMID:9566949; (TS21, RT-PCR) PMID:27224923; 1 more
- Bhlhe41: (TS22, RNA in situ) PMID:12175508
- Epo: (TS26, RT-PCR) PMID:15642952; (TS21, RT-PCR) PMID:15642952; 10 more
- Mir23a: (TS27, northern) PMID:15845075; (TS28, northern) PMID:15845075
- Cux2: (TS22, RNA in situ) PMID:21122108
- Prelp: (TS23, RNA in situ) PMID:11527931
- Epha4: (TS28, immunohistochemistry) PMID:14516691; (TS18, immunohistochemistry) PMID:14516691; 2 more
- Cars1: (TS22, RT-PCR) PMID:39747033
- Zbtb18 (zinc finger and BTB domain containing 18): (TS17, RNA in situ) PMID:17447250
- 1110006E14Rik: (TS23, RNA in situ) PMID:23832304
- Nrdc: (TS17, RNA in situ) PMID:9479496
- Scrt1: (TS27, RNA in situ) PMID:16773660; (TS21, RNA in situ) PMID:11274425; 1 more
- Gpx4: (TS17, RNA in situ) PMID:16458079
- Gjd2 (gap junction protein, delta 2): (TS17, RNA in situ) PMID:11117498
- Hopx (HOP homeobox): (TS22, RNA in situ) PMID:15967424; (TS26, RNA in situ) PMID:15967424
- Gap43: (TS27, western) PMID:11756507; (TS23, immunohistochemistry) PMID:28558801; 1 more
- Igf2bp1: (TS20, RNA in situ) PMID:15121863; (TS22, knock-in reporter) PMID:15121863; 4 more
- Ddit3: (TS22, RT-PCR) PMID:39747033; (TS27, RT-PCR) PMID:24694561; 2 more
- Fut4: (TS27, immunohistochemistry) PMID:21385876; (TS19, immunohistochemistry) PMID:15951026; 2 more
- Amer3: (TS17, RNA in situ) PMID:20503382; (TS21, RNA in situ) PMID:20503382
- Ubash3a (ubiquitin associated and SH3 domain containing, A): (TS22, RNA in situ) PMID:12466854
- Pttg1ip (pituitary tumor-transforming 1 interacting protein): (TS22, RNA in situ) PMID:12466854
- Dll1: (TS17, RNA in situ) PMID:7490078; (TS17, RNA in situ) PMID:34698766
- Dyrk1a: (TS22, RNA in situ) PMID:12466854
- Dhfr: (TS21, RNase protection) PMID:1989904
- Nucleolin: (TS21, RT-PCR) PMID:40577453; (TS21, western) PMID:40577453; 1 more
- Sox8: (TS21, RNA in situ) PMID:10684944
- Rbm11: (TS22, RNA in situ) PMID:12466854
- Maob: (TS17, RNA in situ) PMID:21697081; (TS20, RNA in situ) PMID:21697081; 1 more
- Tph2: (TS28, western) PMID:19181488; (TS20, RT-PCR) PMID:18499474
- Hspa13: (TS22, RNA in situ) PMID:12466854
- Smad4: (TS21, RT-PCR) PMID:27224923
- Bcr: (TS17, RT-PCR) PMID:14614146; (TS28, RT-PCR) PMID:14614146
- H1f10: (TS23, immunohistochemistry) PMID:28766996; (TS28, immunohistochemistry) PMID:28766996
- Zfhx2: (TS28, RNA in situ) PMID:16257534; (TS22, RNA in situ) PMID:16257534
- Rspo2: (TS17, RNA in situ) PMID:17035101; (TS17, RNA in situ) PMID:17904116; 4 more
- Tafazzin: (TS22, RT-PCR) PMID:39747033
- Met: (TS26, RNA in situ) PMID:23548689; (TS23, RNA in situ) PMID:23548689; 1 more
- Igfbp3 (insulin-like growth factor binding protein 3): (TS21, RT-PCR) PMID:27224923
- Mex3b: (TS26, RT-PCR) PMID:38981622
- Ndp: (TS28, knock-in reporter) PMID:21055480; (TS27, knock-in reporter) PMID:21055480; 1 more
- Smad7: (TS21, RT-PCR) PMID:27224923
- Hint1: (TS28, northern) PMID:9770345
- Lhx5: (TS22, RNA in situ) PMID:19923199; (TS17, RNA in situ) PMID:9022063; 4 more
- Calhm1: (TS28, RT-PCR) PMID:28734079
- Hnrnpk: (TS28, northern) PMID:9185665
- Med15: (TS28, RT-PCR) PMID:14614146; (TS17, RT-PCR) PMID:14614146
- Ttc3: (TS22, RNA in situ) PMID:12466854
- Lhx1: (TS23, RNA in situ) PMID:19923199; (TS22, RNA in situ) PMID:19923199; 4 more
- Myg1: (TS20, RNA in situ) PMID:19014353
- Ednrb: (TS21, knock-in reporter) PMID:12812796; (TS21, RNA in situ) PMID:15890332
- Mllt1: (TS24, RNA in situ) PMID:19000783
- Usp22: (TS17, RNA in situ) PMID:16378762; (TS20, knock-in reporter) PMID:30718289; 2 more
- Lamb1 (laminin B1): (TS24, RT-PCR) PMID:23472759; (TS27, RT-PCR) PMID:23472759; 3 more
- Fgf8: (TS17, RNA in situ) PMID:23749471; (TS17, RNA in situ) PMID:10498682; 11 more
- Bin1: (TS17, RNA in situ) PMID:19633357
- Pgm1: (TS17, RNA in situ)
- Cldn14: (TS22, RNA in situ) PMID:12466854
- Cbr1: (TS22, RNA in situ) PMID:12466854
- Mir23b: (TS28, northern) PMID:15845075; (TS27, northern) PMID:15845075
- Lrrn1: (TS17, RNA in situ) PMID:18848646
- Piezo1: (TS22, RNA in situ) PMID:38411929; (TS17, RNA in situ) PMID:36069933; 3 more
- Rab11fip4: (TS23, RNA in situ) PMID:21267068
- Slc4a10: (TS23, RNA in situ) PMID:15567717; (TS20, RNA in situ) PMID:15567717; 1 more
- Pop7: (TS21, RT-PCR) PMID:40577453; (TS21, western) PMID:40577453
- Snrnp70: (TS26, RT-PCR) PMID:38981622
- Dll4: (TS17, knock-in reporter) PMID:15923152
- Tipin: (TS22, RNA in situ) PMID:20568244
- Sox1: (TS17, immunohistochemistry) PMID:38388531
- Ntrk1 (neurotrophic tyrosine kinase, receptor, type 1): (TS17, RNA in situ) PMID:18848646
- Myt1: (TS22, RNA in situ) PMID:24214099; (TS17, RNA in situ) PMID:24214099; 1 more
- L1cam: (TS22, western) PMID:10103075; (TS23, RNA in situ) PMID:21267068; 9 more
- Agap1: (TS20, RNA in situ) PMID:12640130
- Fhl1 (four and a half LIM domains 1): (TS28, RNA in situ) PMID:15226823
- Adam10: (TS24, western) PMID:19213735
- Cpne1: (TS18, western) PMID:29101038; (TS28, western) PMID:29101038; 2 more
- Pdha1: (TS22, RT-PCR) PMID:39747033
- Lnpk: (TS26, RT-PCR) PMID:38981622
- Prodh: (TS17, RT-PCR) PMID:14614146; (TS28, RT-PCR) PMID:14614146
- Foxg1: (TS20, immunohistochemistry) PMID:28974418; (TS19, RNA in situ) PMID:9886035; 8 more
- Pcdha4: (TS28, northern) PMID:9655502
- Tbx5: (TS17, RT-PCR) PMID:14614146
- Ppp1r9b: (TS28, RNA in situ) PMID:14550532
- Necab2 (N-terminal EF-hand calcium binding protein 2): (TS17, RNA in situ) PMID:11641222
- Celf6 (CUGBP, Elav-like family member 6): (TS21, RNA in situ) PMID:16033648
- Slc25a19: (TS22, RT-PCR) PMID:39747033
- Dnajc19: (TS22, RT-PCR) PMID:39747033
- Mecom: (TS17, RNA in situ) PMID:9256345
- Lingo2: (TS17, RNA in situ) PMID:18848646
- Mid2: (TS17, RNA in situ) PMID:26788540
- Pxdn: (TS17, RNA in situ) PMID:18848646
- Epha5 (Eph receptor A5): (TS21, knock-in reporter) PMID:19326470
- Tnfrsf19: (TS20, RNA in situ) PMID:12972005
- Trabd2b: (TS17, RNA in situ) PMID:25354456
- Pgap2: (TS17, knock-in reporter) PMID:31232685
- Wnt7b: (TS20, RNA in situ) PMID:19036983
- Fzd8: (TS19, RNA in situ) PMID:18364260
- Ift46: (TS17, RNA in situ) PMID:25722189
- Kcnj6: (TS25, RT-PCR) PMID:8808466; (TS26, RT-PCR) PMID:8808466; 1 more
- Lhx6: (TS19, RNA in situ) PMID:9570771; (TS21, knock-in reporter) PMID:22710612
- Fjx1: (TS19, RNA in situ) PMID:16145673
- Cbr3: (TS22, RNA in situ) PMID:12466854
- Zic4: (TS20, RNA in situ) PMID:15895369
- Sdc4: (TS17, immunohistochemistry) PMID:12761845
- Gpx8: (TS22, RNA in situ) PMID:20568244
- Wnk1: (TS28, RNA in situ) PMID:21733846
- Cyfip2: (TS26, western) PMID:38981622; (TS26, RT-PCR) PMID:38981622
- Lrp4: (TS17, RNA in situ) PMID:37091972
- Pdgfb (platelet derived growth factor subunit B): (TS27, western) PMID:1324805; (TS22, western) PMID:1324805; 3 more
